GO term: 3,4-dihydroxy-2-butanone-4-phosphate synthase activity
Species: Aspergillus nidulans FGSC A4
Database: Gene Ontology annotations
Description: Catalysis of the reaction: D-ribulose 5-phosphate = (2S)-2-hydroxy-3-oxobutyl phosphate + formate + H+.
Identifier: GO:0008686
Parent terms: is a carbon-carbon lyase activity
Aspect: molecular function
Evidence codes: IBA biological aspect of ancestor; IEA electronic annotation

Genes annotated directly (1):
- ANIA_05497 (3,4-dihydroxy-2-butanone-4-phosphate synthase RIB3): enables, IBA; IEA
